Organism: Homo sapiens
Source: Enrichr library lncHUB lncRNA Co-Expression
Set type: genes whose expression correlates most with the named gene across public RNA-seq samples
Resource: https://amp.pharm.mssm.edu/lnchub/

Genes (100):
AGA AHCYL2 ALDH3A2 ALDH3B1 ASCL1 ATP11A ATP1B1 BMP6 BPIFA1 BTC C16orf89 CABYR CALCA CARD14 CATSPERB CBR1 CD46 CHRNA5 CIROP CIT COL25A1 CRHR2 CRLF1 CXCL17 DNAJC12
DRAM1 ERO1B ERP29 FAM177A1 FSTL4 GEM GRAMD4 GRK1 HMGB3 INSL4 IZUMO2 KIR2DL1 KIR3DL2 KLK12 KSR1 LGSN LILRA2 LPCAT1 LPIN2 LTA4H MBIP MOSPD1 MSLN MTMR7 NAPSA
NKX2-1 NOAZFP NOTO NUP210L OAT ODC1 PAX7 PDE4D PDIA4 PGC PI4K2B PIGA PIP5KL1 PLA2G10 PLA2G4A PPEF1 PSMG4 QSOX1 RHOBTB2 RND1 RPH3AL SCNN1A SDK1 SFTA2 SFTA3
SFTPB SGPP1 SLC14A2 SLC16A14 SLC22A23 SLC22A31 SMKR1 SMPDL3B SPTSSA ST6GALNAC4 TAC4 TCIM TESC TMEM125 TMEM229A TMEM80 TREM1 TXNDC11 UMODL1 UNC13B VAPA VPS37A WSB1 ZDHHC16 ZNF710

Set: LINC00676
